# PMC4748538-12864 2016 2423 MOESM6 ESM.xlsx-Add File 6D Comp Down-Reg gene-Additional File 6D

Organism: Homo sapiens
Source: Enrichr library Rummagene signatures
Set type: gene sets mined from supplementary tables of open-access papers
Resource: https://rummagene.com/

Labelled down (11):
DPP10, MT-ND4L, MT-ND5, NXPE4, PPM1K, RASD1, RYR3, STAT5A, STAT5B, TIPARP, VAV3

Study: PMC4748538
